Gene set: SPOTS complex
Species: Homo sapiens
Database: Enrichr library Jensen COMPARTMENTS
Set type: proteins located in a subcellular compartment
Resource: http://compartments.jensenlab.org/

Genes (23):
- 18S
- CASP8 (caspase 8)
- CYP2D6 (cytochrome P450 family 2 subfamily D member 6 (gene/pseudogene))
- DAG1 (dystroglycan 1)
- DDX41 (DEAD-box helicase 41)
- DMD (dystrophin)
- ENAM (enamelin)
- EZR (ezrin)
- FADD (Fas associated via death domain)
- LRP2 (LDL receptor related protein 2)
- MUSK (muscle associated receptor tyrosine kinase)
- NCR3 (natural cytotoxicity triggering receptor 3)
- NEB (nebulin)
- PDPN (podoplanin)
- POPDC1 (popeye domain cAMP effector 1)
- PTGER1 (prostaglandin E receptor 1)
- PTGER3 (prostaglandin E receptor 3)
- SLC1A2 (solute carrier family 1 member 2)
- SLC1A3 (solute carrier family 1 member 3)
- STAC3 (SH3 and cysteine rich domain 3)
- TRIM63 (tripartite motif containing 63)
- TTN (titin)
- UTRN (utrophin)
